# NONHSAG016640

Organism: Homo sapiens
Source: miEAA, NPInter mature

microRNAs (154):
hsa-miR-103a-2-5p, hsa-miR-1197, hsa-miR-1224-3p, hsa-miR-1249-3p, hsa-miR-127-5p, hsa-miR-1271-3p, hsa-miR-129-5p, hsa-miR-1298-5p, hsa-miR-130a-3p, hsa-miR-130b-3p, hsa-miR-132-3p, hsa-miR-133b, hsa-miR-134-5p, hsa-miR-136-3p, hsa-miR-140-3p, hsa-miR-143-3p, hsa-miR-146a-3p, hsa-miR-146b-5p, hsa-miR-151a-3p, hsa-miR-152-3p, hsa-miR-154-3p, hsa-miR-155-3p, hsa-miR-182-3p, hsa-miR-186-3p, hsa-miR-187-3p,
hsa-miR-188-3p, hsa-miR-18a-3p, hsa-miR-18b-5p, hsa-miR-190a-5p, hsa-miR-190b-5p, hsa-miR-192-3p, hsa-miR-196b-3p, hsa-miR-199a-5p, hsa-miR-199b-5p, hsa-miR-19b-1-5p, hsa-miR-200b-5p, hsa-miR-200c-3p, hsa-miR-202-3p, hsa-miR-204-3p, hsa-miR-20b-3p, hsa-miR-21-3p, hsa-miR-211-3p, hsa-miR-212-5p, hsa-miR-214-5p, hsa-miR-215-5p, hsa-miR-216a-3p, hsa-miR-219a-5p, hsa-miR-224-5p, hsa-miR-23a-3p, hsa-miR-23b-3p,
hsa-miR-23c, hsa-miR-25-3p, hsa-miR-28-3p, hsa-miR-296-3p, hsa-miR-299-3p, hsa-miR-29a-5p, hsa-miR-29b-2-5p, hsa-miR-300, hsa-miR-301a-3p, hsa-miR-301b-3p, hsa-miR-302a-3p, hsa-miR-302b-3p, hsa-miR-3064-3p, hsa-miR-31-5p, hsa-miR-3118, hsa-miR-3129-5p, hsa-miR-3139, hsa-miR-3167, hsa-miR-320b, hsa-miR-320c, hsa-miR-320d, hsa-miR-323a-3p, hsa-miR-326, hsa-miR-328-3p, hsa-miR-330-3p,
hsa-miR-331-3p, hsa-miR-335-3p, hsa-miR-338-3p, hsa-miR-33a-3p, hsa-miR-33b-3p, hsa-miR-340-5p, hsa-miR-34a-3p, hsa-miR-34c-5p, hsa-miR-3529-5p, hsa-miR-362-5p, hsa-miR-363-5p, hsa-miR-3666, hsa-miR-367-3p, hsa-miR-369-3p, hsa-miR-370-3p, hsa-miR-371a-3p, hsa-miR-374a-3p, hsa-miR-374b-3p, hsa-miR-376c-3p, hsa-miR-378c, hsa-miR-378h, hsa-miR-379-3p, hsa-miR-381-3p, hsa-miR-382-5p, hsa-miR-409-5p,
hsa-miR-410-3p, hsa-miR-422a, hsa-miR-425-5p, hsa-miR-429, hsa-miR-4295, hsa-miR-4429, hsa-miR-4458, hsa-miR-449a, hsa-miR-449b-3p, hsa-miR-4500, hsa-miR-452-3p, hsa-miR-454-3p, hsa-miR-4676-3p, hsa-miR-4735-5p, hsa-miR-4770, hsa-miR-4782-5p, hsa-miR-485-3p, hsa-miR-486-3p, hsa-miR-488-3p, hsa-miR-490-3p, hsa-miR-491-3p, hsa-miR-493-5p, hsa-miR-494-3p, hsa-miR-495-3p, hsa-miR-501-3p,
hsa-miR-502-5p, hsa-miR-506-3p, hsa-miR-520f-3p, hsa-miR-532-3p, hsa-miR-542-3p, hsa-miR-543, hsa-miR-5590-3p, hsa-miR-5688, hsa-miR-582-3p, hsa-miR-590-3p, hsa-miR-6088, hsa-miR-613, hsa-miR-665, hsa-miR-670-5p, hsa-miR-6866-3p, hsa-miR-6884-5p, hsa-miR-6893-3p, hsa-miR-7-2-3p, hsa-miR-708-3p, hsa-miR-7153-5p, hsa-miR-758-3p, hsa-miR-760, hsa-miR-876-5p, hsa-miR-877-3p, hsa-miR-892c-3p,
hsa-miR-9-5p, hsa-miR-92a-1-5p, hsa-miR-92b-3p, hsa-miR-96-5p
